Organism: Gallus gallus
Source: Gene Ontology annotations
Aspect: molecular function
Evidence codes: IEA electronic annotation

Genes annotated directly (1):
- IL1R2: enables, IEA

GO term: interleukin-1, type II, blocking receptor activity
Combining with interleukin-1 to initiate a change in cell activity by inhibiting the activity of type I interleukin receptors.
Identifier: GO:0004910
Synonyms: IL-1 type II, blocking binding; IL-1 type II, blocking receptor; interleukin-1 blocking receptor activity; interleukin-1 type II receptor activity
Parent terms: is a interleukin-1 receptor activity
